Gene set: PMC1570177 F1
Species: Homo sapiens
Database: Enrichr library PFOCR Pathways 2023
Study: PMC1570177
Set type: genes read from a pathway figure of a published paper
Resource: https://pfocr.wikipathways.org/

Genes (9):
APAF1, BAX, BID, C3, C9, CASP3, CASP8, CASP9, XIAP
